Organism: Homo sapiens
Source: miEAA, GO Annotations indirect mature

microRNAs (1):
hsa-miR-335-5p

microRNA set: negative regulation of interleukin-21 production (GO:0032705)
